vesicle tethering complex
Arabidopsis thaliana, Gene Ontology annotations

Any protein complex that plays a role in vesicle tethering.

Identifier: GO:0099023
Parent terms: is a protein-containing complex
Child terms with annotated genes: exocyst (37); GARP complex (6); COG complex (16); TRAPP complex (12); HOPS complex (7); CORVET complex (7); Dsl1/NZR complex (4)
Aspect: cellular component
Evidence codes: IEA electronic annotation

Genes annotated directly (2):
- VCL1 (vacuoleless1 (VCL1)): part of, IEA
- VPS11 (vacuolar protein sorting 11): part of, IEA

Further genes annotated to more specific terms (83):
- AT1G51160 (SNARE-like superfamily protein)
- EXO70H8 (exocyst subunit exo70 family protein H8)
- AT1G18740 (ROH1, putative (DUF793))
- EXO70H3 (exocyst subunit exo70 family protein H3)
- AT5G16280 (Tetratricopeptide repeat (TPR)-like superfamily protein)
- ZF14 (MATE efflux family protein)
- EXO84B (exocyst complex component 84B)
- EXO70E1 (exocyst subunit exo70 family protein E1)
- EXO70D2 (exocyst subunit exo70 family protein D2)
- EXO70H2 (exocyst subunit exo70 family protein H2)
- AT5G24350 (neuroblastoma-amplified sequence protein)
- AT2G47960 (trafficking protein particle complex subunit-like protein)
- EXO70B2 (exocyst subunit exo70 family protein B2)
- AT1G10180 (LOW protein: exocyst complex component-like protein)
- EXO70B1 (exocyst subunit exo70 family protein B1)
- SEC3B (exocyst complex component sec3B)
- AT1G10385 (Vps51/Vps67 family (components of vesicular transport) protein)
- AT1G67930 (Golgi transport complex protein-like protein)
- VPS54 (VPS54)
- AT2G20930 (SNARE-like superfamily protein)
- EXO70D3 (exocyst subunit exo70 family protein D3)
- POK (Vps52 / Sac2 family)
- HIT1 (Membrane trafficking VPS53 family protein)
- AT4G02030 (Vps51/Vps67 family (components of vesicular transport) protein)
- AT5G16300 (Vps51/Vps67 family (components of vesicular transport) protein)
- AT4G01395 (conserved oligomeric Golgi complex subunit 4)
- EXO70H4 (exocyst subunit exo70 family protein H4)
- ATZW10 (centromere/kinetochore protein, putative (ZW10))
- SEC6 (SEC6)
- VSR4 (vacuolar sorting receptor 4)
- EXO70A1 (exocyst subunit exo70 family protein A1)
- MAG2 (RINT-1 / TIP-1 family)
- AT5G54750 (Transport protein particle (TRAPP) component)
- AT3G05000 (Transport protein particle (TRAPP) component)
- CLUB (CLUB)
- SEC10 (exocyst complex component sec10)
- AT5G02280 (SNARE-like superfamily protein)
- AT1G12470 (zinc ion binding protein)
- AT1G73430 (sec34-like family protein)
- VAMP727 (vesicle-associated membrane protein 727)
- EXO70H5 (exocyst subunit exo70 family protein H5)
- EXO70H1 (exocyst subunit exo70 family protein H1)
- SEC5B (Exocyst complex component SEC5)
- VPS41 (vacuolar protein sorting 41)
- AT4G24840 (oligomeric golgi complex subunit-like protein)
- AT1G71300 (Vps52 / Sac2 family)
- SETH5 (transducin family protein / WD-40 repeat family protein)
- VAMP713 (vesicle-associated membrane protein 713)
- AT5G58030 (Transport protein particle (TRAPP) component)
- AT1G80500 (SNARE-like superfamily protein)
- EXO70A2 (exocyst subunit exo70 family protein A2)
- VSR2 (VACUOLAR SORTING RECEPTOR 2)
- AT5G11980 (conserved oligomeric Golgi complex component-related / COG complex component-like protein)
- SEC10b
- AT1G08400 (RINT-1 / TIP-1 family)
- VSR1 (vacuolar sorting receptor homolog 1)
- EXO70D1 (exocyst subunit exo70 family protein D1)
- VSR6 (VACUOLAR SORTING RECEPTOR 6)
- ATVPS33 (Sec1/munc18-like (SM) proteins superfamily)
- EXO70C2 (exocyst subunit exo70 family protein C2)
- EXO70H6 (exocyst subunit exo70 family protein H6)
- EXO70A3 (exocyst subunit exo70 family protein A3)
- SEC5A (exocyst complex component sec5)
- TRS120 (TRS120)
- EXO70G2 (exocyst subunit exo70 family protein G2)
- AT1G22860 (Vacuolar sorting protein 39)
- VSR3 (vacuolar sorting receptor 3)
- EYE (conserved oligomeric Golgi complex component-related / COG complex component-like protein)
- AT1G50970 (Membrane trafficking VPS53 family protein)
- SEC8 (subunit of exocyst complex 8)
- EXO70E2 (exocyst subunit exo70 family protein E2)
- SEC15B (exocyst complex component sec15B)
- SEC3A (exocyst complex component sec3A)
- VSR7 (VACUOLAR SORTING RECEPTOR 7)
- EXO70F1 (exocyst subunit exo70 family protein F1)
- VSR5 (VACUOLAR SORTING RECEPTOR 5)
- EMB2754 (Vacuolar sorting protein 39)
- SEC15A (exocyst complex component sec15A)
- AT1G31780 (oligomeric golgi complex subunit)
- EXO70H7 (exocyst subunit exo70 family protein H7)
- EXO70G1 (exocyst subunit exo70 family protein G1)
- EXO70C1 (exocyst subunit exo70 family protein C1)
- AT3G17900 (heat-inducible transcription repressor)
